# Tonsil-L2-DC3

Organism: Homo sapiens
Source: Enrichr library Azimuth 2023
Set type: marker genes of a cell type
Resource: https://azimuth.hubmapconsortium.org/

Genes (9):
CAVIN2, CD1E, CX3CR1, FCER1A, IL1B, MARCO, MTMR11, RGS18, S100A12
